Organism: Xenopus laevis
Source: Alliance of Genome Resources disease annotations
Evidence codes: IEA electronic annotation

Associated genes (2):
- ncf4.L (neutrophil cytosolic factor 4 L homeolog): implicated via orthology, IEA based on NCF4 (Hsa)
- ncf4.S (neutrophil cytosolic factor 4 S homeolog): implicated via orthology, IEA based on NCF4 (Hsa)

Disease: autosomal recessive chronic granulomatous disease 3
A chronic granulomatous disease characterized by that autosomal recessive inheritance has material basis in mutation in the NCF4 gene on chromosome 22q12.
Identifier: DOID:0070194
Synonyms: autosomal recessive CGD, cytochrome B-positive, type III; autosomal recessive chronic granulomatous disease cytochrome b-positive type III; CDG3; CGD3; chronic granulomatous disease, due to NCF4 deficiency; GRANULOMATOUS DISEASE, CHRONIC, AUTOSOMAL RECESSIVE, CYTOCHROME B-POSITIVE, TYPE 3
Parent terms: is a autosomal recessive disease; is a chronic granulomatous disease
